Organism: Homo sapiens
Source: Enrichr library Jensen TISSUES
Set type: genes or proteins expressed in a tissue or cell type
Resource: http://tissues.jensenlab.org/

Genes (11):
- ACAN (aggrecan)
- COL10A1 (collagen type X alpha 1 chain)
- COL2A1 (collagen type II alpha 1 chain)
- CSRP2 (cysteine and glycine rich protein 2)
- HSA-MIR-455-3P
- HSA-MIR-455-5P
- IHH (Indian hedgehog signaling molecule)
- MMP13 (matrix metallopeptidase 13)
- SNX19 (sorting nexin 19)
- SOX5 (SRY-box transcription factor 5)
- SOX9 (SRY-box transcription factor 9)

Gene set: ATDC-5_cell
